Organism: Rattus norvegicus
Source: DrugCentral

Targets (4):
- Oprd1 (opioid receptor, delta 1): pKd 7.74; gpcr
- Oprk1 (opioid receptor, kappa 1): pKd 9; gpcr
- Oprm1 (opioid receptor, mu 1): pKd 9.4; gpcr
- Sigmar1 (sigma non-opioid intracellular receptor 1): pKd 9; gpcr

Compound: naloxone
